Organism: Homo sapiens
Source: ChEA3 tissue library, breast
Content: genes co-expressed with the factor in samples of this tissue

Co-expressed genes (300):
DDX3Y, USP9Y, TXLNGY, KDM5D, RPS4Y1, UTY, RP11-576C2.1, HSFY3P, ZNF885P, ARSDP1, GPR143YP, USP9YP14, DPPA2P1, CDY4P, RNASEH2CP1, CYP4A43P, TBL1Y, AGR3, SRY, CYP4A44P, KCNC2, FAM8A4P, PI15, RBMY1F, RBMY1E,
RBMY2AP, RBMY2CP, RBMY2DP, CYP4A27P, MS4A14, RBMY1J, GRIA2, GLRB, RBMY1B, MMP11, POLI, ARSFP1, OFD1P7Y, LDLRAD3, RP11-611O2.6, NAT1, SERPINA15P, AC010141.8, ARGLU1, AC023274.4, AC007562.1, CUX2, RP11-256K9.1, RP11-795J1.2, TAB3P1,
ANKRD10, RCOR3, AC007322.1, NLGN4Y, NME5, CTHRC1, ATP8A2P1, CLK1, CXCL14, EIF1AY, ERO1B, TMEM101, ABCD2, NPNT, USP9YP28, RP11-357E16.1, ASPN, ELOVL5, GTF2IP1, DNALI1, CORO6, RP3-354N19.3, EIF4EBP3, CLVS2, UGT2B17,
MEGF10, XKRY, BDH2, FAM110B, RP11-328P23.3, PRKY, MAGED2, RBMY2GP, CYP4B1, MS4A7, PRYP6, IQCK, RNASE4, CST9LP2, AC004945.1, DNAJC12, TPD52, IBSP, PHGR1, RP1-27C22.1, TBX3, CCDC74A, AKR7A3, GPR88, ZNF266,
C2CD5, ELOCP17, ZNG1E, RBMY1A3P, RP11-132A1.6, CDH12P2, GRP, C1orf21, SCUBE2, C20orf96, RGS5, AGKP1, CIMAP3, IRX5, MTERF2, PTPRT, GLUL, ZNF32, LAMA2, SERBP1P6, NNAT, ZNF700, RNF146, LINC03124, LINC02572,
RETREG1, DNASE2B, NDUFB5P2, RAB6C-AS1, METTL3, KLHL1, RBMY2JP, CST3, ADH1B, STC2, HPN, MCCC2, OR4K11P, AHSA2P, ORMDL1, MT-CO3, PHF11, CERS4, CXADRP1, ZNF577, FAR2P2, COL10A1, TIA1, WDR19, RP11-554D15.2,
ANPEP, RP11-384A12.1, NT5DC1, CFAP91, AC008171.1, RBMY3AP, PRY, MTCYBP1, CYP4F36P, PTCH2, RNY4P13, RP11-539D10.2, RP5-901A4.4, SPAG16, ERCC5, XKRYP7, OFD1P2Y, BSCL2, SORD, SGIP1, OAZ2, RP11-234P3.2, TRHDE, ZNF337, ARSLP1,
LRRC15, RP11-585F1.6, AC092384.1, COLEC12, RP1-138A5.2, PLAAT4, ATP1A2, ZNF251, COMMD3, FANK1, GSN, CHMP2A, AZGP1, H2AJ, ETNK1, MRC1, TCIM, TMEM230, CPEB2, SLC43A1, TTI2, RP11-159D12.5, AMY2B, USP9YP25, SLC19A2,
MAPT, ZNF552, TMBIM4, SLC1A1, OR5AH1P, CYP2T1P, LDLRAD4, SLC39A11, COX6CP7, RP11-483E23.7, KAT6B, DMTF1, CDON, RGS22, SMOC2, C18orf32, FCGRT, RP4-798A17.5, RP11-231C14.8, TMEM181, PXDNL, RP11-758N13.3, CDHR3, EDDM3B, MYB,
RBM6, ZMAT1, HTRA3, ASCL4, TRAF5, RP11-5A11.2, DNAAF11P1, TMEM26, CCDC74B, TMTC4, COMP, CIRBP, GDAP1, RIC8B, KRTCAP2, NEK10, RPL38P3, CYBRD1, GLUD1P6, TLN2, LUC7L, MED15P5, DCAF8, RP11-315D13.1, LA16C-17H1.3,
HERC2P2, FCGR3A, PCGF3, ACP5, IKBKB, VSIG4, SUSD3, COL1A2, RP11-776K3.1, ADH5P3, CFAP44, MICA, SRD5A3P1, AC007204.3, NMTRQ-TTG12-1, ZNF92, AC010086.1, PDE8B, SLX4IP, CCNL2, STK36, USP9YP31, TMEM219, ERVK3-1, GALNT15,
SNRPCP4, RP1-223H12.5, AEBP1, TRPA1, TMEM47, ANAPC4, PRKACB, TRO, TBC1D9, COL5A2, USP9YP10, C1QB, TCEAL3, SRSF5, NPY, LRTM1, SERPINF1, ZG16B, TIMP3, TPSP2, SMIM22, RP11-797J4.1, ASNSP6, DBNDD2, CFAP90

Transcription factor: ZFY (zinc finger protein Y-linked)
